Gene list: resiquimod
Species: Homo sapiens
Database: Harmonizome dataset CTD Gene-Chemical Interactions
Description: An imidazoquinoline that has formula C17H22N4O2. (Chemical Entities of Biological Interest Ontology, CHEBI_36706)
Link: http://ctdbase.org/detail.go?type=chem&acc=C402365
Set type: chemical
Association: gene-chemical associations by manual literature curation
Measurement: association by literature curation

Genes (11):
IL12A, TLR8, TLR7, IL12B, IL10, SDC1, PML, MYD88, IFNG, IL1B, IL23A
